# inositol hexakisphosphate binding

Organism: Arabidopsis thaliana
Source: Gene Ontology annotations
Aspect: molecular function
Evidence codes: IBA biological aspect of ancestor; IDA direct assay; ISS sequence or structural similarity

Binding to inositol hexakisphosphate.

Genes annotated directly (3):
- GLE1 (nucleoporin GLE1-like protein): enables, IBA
- PHO1 (phosphate 1): enables, IDA PMID:27080106
- TIR1 (F-box/RNI-like superfamily protein): enables, IDA PMID:17410169

Genes annotated directly: enables, ISS (5):
AFB3 AFB5 GRH1 AFB2 AFB4

Identifier: GO:0000822
Synonyms: InsP6 binding; IP6 binding
Parent terms: is a anion binding; is a alcohol binding
